Organism: Rattus norvegicus
Source: Gene Ontology annotations
Aspect: molecular function
Evidence codes: IBA biological aspect of ancestor; IEA electronic annotation; ISO sequence orthology

Genes annotated directly (5):
- Kdm6a (lysine demethylase 6A): enables, IEA; ISO
- Phf8 (PHD finger protein 8): enables, ISO
- Kdm7a (lysine demethylase 7A): enables, IEA; ISO
- Uty (ubiquitously transcribed tetratricopeptide repeat containing, Y-linked): enables, IEA
- Kdm6b (lysine demethylase 6B): enables, IEA; IBA; ISO

GO term: histone H3K27me2/H3K27me3 demethylase activity
Catalysis of the removal of a methyl group from a tri- or a dimethyl-lysine residue at position 27 of the histone H3 protein. This is a dioxygenase reaction that is dependent on Fe(II) and 2-oxoglutarate.
Identifier: GO:0071558
Synonyms: histone H3-tri/di-methyl-lysine-27 demethylase activity
Parent terms: is a 2-oxoglutarate-dependent dioxygenase activity; is a histone H3 demethylase activity
